Organism: Danio rerio
Source: Alliance of Genome Resources disease annotations
Evidence codes: IEA electronic annotation

Associated genes (1):
- cep152 (centrosomal protein 152): implicated via orthology, IEA based on CEP152 (Hsa)

Disease: primary autosomal recessive microcephaly 9
A primary autosomal recessive microcephaly characterized by head circumference more than 3 standard deviations below the age- and sex-matched population mean and impaired intellectual development, with no other associated malformations and with no apparent etiology that has material basis in homozygous or compound heterozygous mutation in the CEP152 gene on chromosome 15q21.
Identifier: DOID:0070292
Synonyms: MCPH9
Parent terms: is a autosomal recessive primary microcephaly
